Organism: Mus musculus
Source: miEAA, GO Annotations indirect mature

microRNAs (10):
- mmu-miR-106b-5p
- mmu-miR-125b-2-3p
- mmu-miR-138-5p
- mmu-miR-150-5p
- mmu-miR-224-5p
- mmu-miR-344f-5p
- mmu-miR-3971
- mmu-miR-455-3p
- mmu-miR-504-5p
- mmu-miR-709

microRNA set: rhombomere 3 structural organization (GO:0021659)
